hspb8
Homo sapiens, Harmonizome dataset GeneRIF Biological Term Annotations

heat shock 22kDa protein 8. The protein encoded by this gene belongs to the superfamily of small heat-shock proteins containing a conservative alpha-crystallin domain at the C-terminal part of the molecule. The expression of this gene in induced by estrogen in estrogen receptor-positive breast cancer cells, and this protein also functions as a chaperone in association with Bag3, a stimulator of macroautophagy. Thus, this gene appears to be involved in regulation of cell proliferation, apoptosis, and carcinogenesis, and mutations in this gene have been associated with different neuromuscular diseases, including Charcot-Marie-Tooth disease. [provided by RefSeq, Jul 2008] (NCBI Entrez Gene Database, 26353)

Set type: biological term
Association: gene-biological term associations from literature-supported statements describing functions of genes
Measurement: association by literature curation

Genes (13):
IL6, HSPB1, CCND1, DNAJB6, APP, HSPB7, RELA, DDX20, MAP3K7, SOD1, BAG3, HSPB8, HSPB6
